Set: ErbB signaling pathway(Mus musculus)
Species: Mus musculus (genes given as human orthologs)
Database: Harmonizome dataset WikiPathways Pathways 2014
Link: http://www.wikipathways.org/instance/WP1261_r71282
Set type: pathway

Genes (45):
- ABL1 (ABL proto-oncogene 1, non-receptor tyrosine kinase)
- AKT3 (AKT serine/threonine kinase 3)
- ARAF (A-Raf proto-oncogene, serine/threonine kinase)
- AREG (amphiregulin)
- BAD (BCL2 associated agonist of cell death)
- BTC (betacellulin)
- CAMK2A (calcium/calmodulin dependent protein kinase II alpha)
- CBLC (Cbl proto-oncogene C)
- CDKN1A (cyclin dependent kinase inhibitor 1A)
- CDKN1B (cyclin dependent kinase inhibitor 1B)
- CRK (CRK proto-oncogene, adaptor protein)
- EGF (epidermal growth factor)
- EGFR (epidermal growth factor receptor)
- EIF4EBP1 (eukaryotic translation initiation factor 4E binding protein 1)
- ELK1 (ETS transcription factor ELK1)
- ERBB2 (erb-b2 receptor tyrosine kinase 2)
- ERBB3 (erb-b2 receptor tyrosine kinase 3)
- ERBB4 (erb-b2 receptor tyrosine kinase 4)
- EREG (epiregulin)
- GAB1 (GRB2 associated binding protein 1)
- GRB2 (growth factor receptor bound protein 2)
- GSK3B (glycogen synthase kinase 3 beta)
- HBEGF (heparin binding EGF like growth factor)
- HRAS (HRas proto-oncogene, GTPase)
- JUN (Jun proto-oncogene, AP-1 transcription factor subunit)
- MAP2K1 (mitogen-activated protein kinase kinase 1)
- MAP2K7 (mitogen-activated protein kinase kinase 7)
- MAPK1 (mitogen-activated protein kinase 1)
- MAPK8 (mitogen-activated protein kinase 8)
- MTOR (mechanistic target of rapamycin kinase)
- MYC (MYC proto-oncogene, bHLH transcription factor)
- NCK1 (NCK adaptor protein 1)
- NRG2 (neuregulin 2)
- NRG3 (neuregulin 3)
- NRG4 (neuregulin 4)
- PAK4 (p21 (RAC1) activated kinase 4)
- PIK3R5 (phosphoinositide-3-kinase regulatory subunit 5)
- PLCG1 (phospholipase C gamma 1)
- PRKCA (protein kinase C alpha)
- PTK2 (protein tyrosine kinase 2)
- SHC2 (SHC adaptor protein 2)
- SOS1 (SOS Ras/Rac guanine nucleotide exchange factor 1)
- SRC (SRC proto-oncogene, non-receptor tyrosine kinase)
- STAT5A (signal transducer and activator of transcription 5A)
- TGFA (transforming growth factor alpha)
